# DDIT3 (DNA damage inducible transcript 3)

Organism: Homo sapiens
Source: RegNetwork

Targets (393):
ACTRT2, ADAR, ADM, ADRA1D, ALKBH6, AMIGO1, ANKH, ANKRD1, ANKS1B, AP2S1, APEH, ARF4, ARHGEF6, ARPP21, ASNS, ASXL1, ATF2, ATF3, ATF4, ATF5, ATF6, ATF6B, ATF7, ATG5, ATP5MC1,
ATRAID, BAG6, BATF, BCDIN3D-AS1, BCL11B, BCL2, BDNF, BHLHE40, BRINP1, BRINP2, C2, CACNB4, CAMKV, CAPZA2, CCNG2, CCS, CDIPT, CDK14, CDK2, CEBPA, CEBPB, CEBPE, CEBPG, CFB, CHAF1B,
CHMP1B, CHRNA7, CIAO2A, CIART, CIC, CLVS1, COMMD9, COX15, CREBL2, CRIM1-DT, CRYZL2P, CSNK2A1, CXCL8, CYB561A3, CYB5D1, CYC1, DBP, DDX19B, DHX58, DIPK2A, DIPK2B, DLG1-AS1, DOCK2, DPP3, DPYS,
DRC3, DRC5, E2F4, EDEM1, EIF4E3, EIF4G1, EPC1, ERI3, ESRRG, EXT1, FADS2, FAM78A, FANCB, FBLL1, FES, FGF11, FHOD1, FOS, FOXG1, FOXP1, FOXP2, FOXP4, FTSJ3, FZD10, FZD5,
GABARAP, GABRA1, GALNT16, GAS2, GAS5, GBA2, GCN1, GEM, GJA10, GNAO1, GPBP1L1, GPR50, GRIK5, GRM8, H3-3A, H3P6, HAND2-AS1, HAS2-AS1, HECTD3, HMGN3, HOTTIP, HOXA10, HOXA10-HOXA9, HOXA11, HOXB-AS3,
HOXC12, HOXC5, HOXC8, HSD17B14, HSPB9, HSPE1, HSPE1-MOB4, HTR3A, ID2, ID3, IDH3G, IGF2-AS, IGSF9B, IKZF4, IL6, ILK, IMPDH1, IQGAP2, IRAG1, ITSN1, JUN, JUND, KCNC3, KCNE5, KCNN2,
KCNQ5, KCTD21, KCTD9, KDM3B, KIF5A, KIRREL2, KLF3-AS1, KPLCE, KRT35, LAMC1, LAMC3, LASP1, LBX1-AS1, LETR1, LGALS12, LIM2, LIN28B-AS1, LINC00261, LINC01532, LINC02874, LIX1L, LOC100287010, LOC100288123, LOC100507346, LOC389247,
LOC401463, LPA, LPP, LURAP1L, LYSET, MAF1, MAML3, MAP1LC3B, MAPK11, MAPK12, MAPK13, MAPK14, MBD1, MCL1, MCMBP, MECOM, MIDEAS, MIR1224, MIR1258, MIR1914, MIR196A2, MIR219A1, MIR3666, MIR3919, MIR424,
MIR4291, MIR4441, MIR4500HG, MIR4657, MIR4687, MIR4697, MIR503, MIR503HG, MIR5696, MIR615, MIR888, MIR890, MIR892A, MIR892B, MIR939, MORC2, MPIG6B, MRPL43, MRPS27, MST1R, MTHFD1L, MYF5, MYL1, NFATC4, NFE2,
NFE2L2, NGFR, NHLRC1, NIBAN2, NIP7, NKX2-1, NLE1, NOS3, NOVA2, NTN3, OAZ1, OBI1, OR10J3, OR2B11, OR8B4, OR8I2, OR9G4, OSGIN1, P2RY4, PACRG, PAK5, PAX7, PCDH17, PDE4B, PDE6A,
PDGFA, PDGFA-DT, PER1, PICALM, PICART1, PIP4K2B, PJVK, PLCB3, PLXNC1, PLXND1, POFUT4, POU6F1, PPFIA3, PPP1R14A, PPP2R2A, PPP3CB, PRCD, PRG2, PROSER1, PTPN3, RAPGEF5, RASSF9, RBM12B-AS1, RBM4B, RBMS2,
RBPMS, RCN2, RD3L, REC8, RELCH, RHBDL3, RING1, RNF214, RNF220, ROBO1, RPA3, RPIA, RPS2, RPS26, RPS27, RPS3A, RPS6KA2, RPTOR, RSPH9, RTN3, RUNX1T1, RUSC1, SAMD4B, SAT2, SDK1,
SEBOX, SELENOH, SELENOT, SEPHS1, SERBP1, SERPINB7, SIN3A, SIRT1, SIRT2, SLC1A2, SLC25A12, SLC25A24, SLC6A2, SLC7A11, SMAD7, SMARCA2, SNHG28, SNORA31, SNORA48, SNORA67, SNORA80E, SNORD10, SNORD44, SNORD47, SNORD74,
SNORD75, SNORD76, SNORD77, SNORD78, SNORD79, SNORD80, SNORD81, SNORD97, SOCS2-AS1, SOCS5, SOX12, SPATA46, SPATC1, SPEG, SPOP, SSR4, STIM1, STK40, STUB1, SYCE1L, SYT7, TAAR3P, TBC1D24, TCEAL1, TF,
TFAP4, TGM3, THAP3, TK2, TMEM115, TMEM127, TMEM145, TMEM200C, TMTC2, TNFRSF10B, TOB1-AS1, TPT1, TRIB1, TRIB3, TRMT112, TSC2, TSC22D1-AS1, TSKS, TXNIP, TXNL4B, UCKL1, UNC13D, USP19, VARS2, VAT1L,
VPS53, VTN, WDR6, WDR83OS, WRNIP1, XBP1, YWHAQ, ZBTB20-AS1, ZBTB9, ZCCHC2, ZDHHC22, ZEB2, ZNF219, ZNF277, ZNF385B, ZNF385C, ZNF446, ZP3
